clathrin-coated vesicle
Macaca mulatta, Gene Ontology annotations

A vesicle with a coat formed of clathrin connected to the membrane via one of the clathrin adaptor complexes.

Identifier: GO:0030136
Parent terms: is a coated vesicle
Child terms with annotated genes: trans-Golgi network transport vesicle (33); clathrin-coated vesicle membrane (62); Weibel-Palade body (4); clathrin-coated endocytic vesicle (26); clathrin-sculpted vesicle (2)
Aspect: cellular component
Evidence codes: IBA biological aspect of ancestor; IEA electronic annotation; ISS sequence or structural similarity

Genes annotated directly (5):
- FCHO1 (FCH and mu domain containing endocytic adaptor 1): is active in, IBA
- GAS7 (growth arrest specific 7): is active in, IBA
- HAX1 (HCLS1 associated protein X-1): is active in, IBA
- SNX18 (sorting nexin 18): colocalizes with, IEA
- SNX9 (sorting nexin 9): located in, IEA | colocalizes with, IEA

Genes annotated directly: located in, IEA (47):
- MYO6 (myosin VI)
- CPNE6 (copine 6)
- RNF216 (ring finger protein 216)
- VAMP3 (vesicle associated membrane protein 3)
- ABCB4 (ATP binding cassette subfamily B member 4)
- TNK2 (tyrosine kinase non receptor 2)
- EPS15 (epidermal growth factor receptor pathway substrate 15)
- BTBD8 (BTB domain containing 8)
- VPS33B (VPS33B late endosome and lysosome associated)
- MALL (mal, T cell differentiation protein like)
- EPHX4 (epoxide hydrolase 4)
- PIK3C2A (phosphatidylinositol-4-phosphate 3-kinase catalytic subunit type 2 alpha)
- HEATR5B (HEAT repeat containing 5B)
- SLC2A4 (solute carrier family 2 member 4)
- SNX3 (sorting nexin 3)
- VPS41 (VPS41 subunit of HOPS complex)
- ASTN2 (astrotactin 2)
- DVL1 (dishevelled segment polarity protein 1)
- SORT1 (sortilin 1)
- RAB35 (RAB35, member RAS oncogene family)
- VPS33A (VPS33A core subunit of CORVET and HOPS complexes)
- CLTC (clathrin heavy chain)
- GAK (cyclin G associated kinase)
- AP1G1 (adaptor related protein complex 1 subunit gamma 1)
- DNAJC6 (DnaJ heat shock protein family (Hsp40) member C6)
- SCYL2 (SCY1 like pseudokinase 2)
- DVL2 (dishevelled segment polarity protein 2)
- WIPI1 (WD repeat domain, phosphoinositide interacting 1)
- GGA2 (golgi associated, gamma adaptin ear containing, ARF binding protein 2)
- STON2 (stonin 2)
- CLTCL1 (clathrin heavy chain like 1)
- PLEKHA8 (pleckstrin homology domain containing A8)
- PLEKHA3 (pleckstrin homology domain containing A3)
- PHETA2 (PH domain containing endocytic trafficking adaptor 2)
- DAB2 (DAB adaptor protein 2)
- VPS11 (VPS11 core subunit of CORVET and HOPS complexes)
- DENND1C (DENN domain containing 1C)
- DNM2 (dynamin 2)
- NUMB (NUMB endocytic adaptor protein)
- OCRL (OCRL inositol polyphosphate-5-phosphatase)
- DENND1B (DENN domain containing 1B)
- LMBRD1 (LMBR1 domain containing 1)
- SH3BP4 (SH3 domain binding protein 4)
- SYNRG (synergin gamma)
- DNM3 (dynamin 3)
- UBE2D4 (ubiquitin conjugating enzyme E2 D4)
- EPN3 (epsin 3)

Genes annotated directly: located in, IEA | is active in, IBA (4):
- CLVS2 (clavesin 2)
- DENND1A (DENN domain containing 1A)
- HIP1 (huntingtin interacting protein 1)
- PICALM (phosphatidylinositol binding clathrin assembly protein)

Genes annotated directly: is active in, IBA | located in, IEA (6):
SNAP91, HIP1R, GPR107, LOC703257, CLVS1, FCHO2

Shown not to apply (1):
- MLC1 (modulator of VRAC current 1): located in, ISS

Further genes annotated to more specific terms (76):
TYRP1, CLRN1, HBEGF, DPH2, LOC114677611, STEAP2, ADCY8, INPP5F, AP2S1, ATP6AP2, AP2M1, ATP6V1C1, AP1B1, SLC18A3, SFTPA1, ATP6V1G2, IGF2R, AP1M2, CEMIP, RAB13, NECAP2, ATP6V1A, RASSF9, TBC1D5, CLTA,
ATP6V1H, SYT2, FURIN, LOC701715, RAB12, ENTHD1, RAB8B, AP4B1, EPN2, AP1S3, CLBA1, ATP6V0C, AREG, ATP6V0D1, AP2A1, UNC13D, ATP6V0B, AP3B2, CLTB, AFTPH, PI4K2A, ECE1, RAB8A, REEP6, CLINT1,
SYT1, AP1S2, ATP6V0A1, SPG21, ATP6V1B2, SLC30A3, ATP6V1D, F7E5P0, TGOLN2, AP1M1, ATP7A, RAB27A, F7EYA0, RAB27B, AP2B1, MYO1E, AP1G2, AP2A2, CTLA4, DBNL, AP1S1, VWF, EPN1, NECAP1, AP3B1,
APOLD1
